RHOXF1 (Rhox homeobox family member 1)
Homo sapiens, ChEA3 tissue library, pancreas

Content: genes co-expressed with the factor in samples of this tissue

Co-expressed genes (300):
ISCA1P6, SPACA5, RP1-180M12.1, RP1-53C18.3, OR52Y1P, RP5-965K10.3, GLT6D1, GAPDHP57, RP11-453O22.1, OR11L1, OR52I1, IGKV1OR2-11, IGKV1OR2-9, OR2L9P, OR52K2, RP11-429O2.1, NUTF2P8, RP11-30P21.2, MARK2P17, PA2G4P3, CTC-463N11.1, AMD1P1, CTD-2033D24.2, CTXN3, HMGB1P46,
RP11-111G20.3, OR6F1, RP11-170L3.5, SFR1P2, HBZP1, RP11-372E1.7, HMGB3P12, AC011742.3, FNTAP2, GAPDHP47, SETP11, IGLV5-48, HNRNPA1P73, HSPE1P18, AC016753.1, AC005477.1, RP11-239C9.1, ZDHHC4P1, RP11-616M17.1, TMEM252, OVCH1, RP11-346C16.2, AC108448.2, RD3L, MUPP,
RP4-591B8.2, RP11-702H23.2, GIMAP1-GIMAP5, WHR1B, IL25, RP11-606P2.1, RP1-138B7.6, RP11-351O2.2, CT45A7, TRBV27, MTCYBP28, INTS6P1, GJA6P, RP11-28B23.1, LCN1P1, CDCP2, AC108938.5, RP11-51F16.9, MTATP8P1, KIF18BP1, SPMAP1, RP1-232L22__B.1, DUXB, TRAV12-3, BNIP3P5,
IBSP, FMO7P, TRAV12-1, KRTAP21-4P, AC136616.2, RP11-417N10.5, TCP11X3P, RP3-514P16.1, RP11-1053O12.1, KRT17P8, TGIF2P1, AC096921.2, CYP4Z2P, DLEU7, FCGR1CP, SLED1, AC115617.2, OR52P2P, HSPE1P11, RPL31P49, MTCO1P31, RP11-241F15.10, SPMIP3, H4C10P, RPL39P40,
KIR2DS1, CALHM4, SPDYC, RP11-241J12.1, GP5, RPL23AP60, DADB-110M10.7, XXBAC-BPG32J3.19, BOLA2P2, VN1R33P, SETP5, RYKP1, DDX11L10, RPL26P31, TMIGD3, OR7E59P, RP11-463C8.4, ADAD1, EEF1E1-BLOC1S5, BMS1P12, GPC5, GCNT2P1, IGHV1OR15-2, TRBV7-4, MS4A3,
FUNDC2P2, RP5-903E17.2, ACCSL, HSPB3, CTC-507E2.2, CCR2, RP13-93L13.1, HBD, OR2B6, CLEC2L, APOBEC3A, FAM30B, RP11-379K17.5, DEFA1, RPL23AP88, HBBP1, EPB42, NUTM1, DDX11L5, OR2L13, CD36, DEFB124, GNG8, RP11-284B18.3, AC074338.4,
HNRNPA3P15, LGALS12, NANOGP6, CMTM5, UNC45B, OR2R1P, EGLN3P1, TMEM91, MCEMP1, RNASE2, CLEC4D, NANOGP4, AC004076.9, CLEC5A, CMA1, RUFY1, RP11-798K23.5, GP1BB, RP5-837I24.1, RP11-296E7.1, GP9, TRPC2, NBPF5P, CETN4P, ASS1P1,
IGHJ5, OSBP2, AHSP, AC010492.2, CHADL, KIR2DL4, RPL23AP23, HSFY2, CR392000.1, RP4-803A2.1, HBQ1, CCR1, CD300E, RP13-52K8.1, PGLYRP2, CLEC4F, RETN, PLAAT1, RP11-421E17.4, CASP5, CD96, AGGF1P10, RP3-370M22.8, FN3K, ALOX12,
ELOCP28, OXT, SEC14L5, DMC1, RP11-568J23.1, CCDC92, MPIG6B, BPIFA1, RP11-142C4.5, TM6SF1, PLA2G12A, LY6G6E, KLF1, DPY19L1P1, LY6G6F, GPR88, GCSAML, RP11-60C6.5, XXBAC-BPG248L24.12, ANKRD55, FAXDC2, NEXN, BBLN, AKR1C5P, MEIS3P2,
ITGA2B, ANKDD1B, TRBV7-5, CLEC1B, ZNF34, TRBV6-6, GP6, KIF2B, H1-6, RP11-350O14.18, RP11-748H22.1, DEFA4, TARS3, RP11-446E24.4, LSM1P1, SVIP, ACRBP, SAMD14, AC093642.5, TREML1, CA1, RP11-1180F24.1, TRBV28, COX7A1, XXBAC-BPG32J3.20,
RP11-798G7.4, PMS2P6, AC069213.4, H2AZP1, EFCAB8, KRTAP19-2, RHAG, CTA-444M12.3, SERPINB10, HBE1, RP4-641G12.3, RP11-347J14.4, RP11-419M24.2, NPPC, RP11-529A4.10, RP11-139K1.2, MARK2P6, LYL1, KRTAP4-5, GMPR, NDUFA6, TZMP1, ITGB3, TMC1, CETP,
DMTN, RPL6P9, MS4A6E, KRT19P6, SLA2, LY96, NDUFA3, GYG1P3, KRTAP19-1, MSH4, AC007325.3, AC023491.1, ANKRD36P1, GGTA1P, RP11-174C7.3, ATP5F1E, IFI44L, GNAZ, AMD1P3, KRTAP6-1, HBM, C19orf73, METTL21EP, AP003068.18, TRIM58
